Abnormal Duodenum Morphology (MP:0003271)
Mus musculus, Enrichr library KOMP2 Mouse Phenotypes 2022

Set type: genes associated with a phenotype
Resource: https://www.mousephenotype.org/

Genes (12):
- Slc12a5 (solute carrier family 12, member 5)
- Fbxl3 (F-box and leucine-rich repeat protein 3)
- Prkg1 (protein kinase, cGMP-dependent, type I)
- Fads6 (fatty acid desaturase domain family, member 6)
- Rbm22 (RNA binding motif protein 22)
- Kif16b (kinesin family member 16B)
- Fdx2 (ferredoxin 2)
- Cadps2 (Ca2+-dependent activator protein for secretion 2)
- Il2ra (interleukin 2 receptor, alpha chain)
- Tmem248 (transmembrane protein 248)
- Stpg4 (sperm tail PG rich repeat containing 4)
- Pcsk1n (proprotein convertase subtilisin/kexin type 1 inhibitor)
